Organism: Mus musculus
Source: MSigDB 2026.2.Mm, Mammalian Phenotype Ontology

Members (14):
Cpeb3, Elavl2, Foxc1, Foxo3, Fshr, Ggt1, Lhx8, Lsm14b, Nobox, Scarb1, Tbpl2, Tex12, Tmco1, Wnt4

Set: MP_OOCYTE_DEGENERATION
a retrogressive impairment of function or destruction of the female germ cells
Exact source: MP:0009093
